T cell - Kidney
Homo sapiens, Enrichr library HuBMAP ASCTplusB augmented 2022

Set type: marker genes of a cell type
Resource: https://hubmapconsortium.github.io/ccf-asct-reporter/

Genes (101):
AIM2 AOAH ARHGAP15 BIN2 C16orf54 CCL5 CCR2 CCR4 CCR5 CCR7 CD2 CD226 CD244 CD28 CD38 CD3D CD3E CD3G CD40LG CD48 CD5 CD53 CD84 CD96 CLEC7A
CRTAM CTSW CXCL9 CXCR3 CYTH4 DOK2 FASLG FCGR2B GBP4 GIMAP2 GNLY GPR65 GRAP2 GVINP1 GZMA GZMH GZMK HSH2D ICOS IGSF6 IKZF3 IL12RB1 IL16 IL2RA IL2RG
ITGAL ITK JAML KLHL6 KLRD1 LAIR1 LAX1 LCP2 LILRB4 LY9 MPEG1 MS4A1 MS4A6A NCKAP1L NLRC3 P2RX7 P2RY10 PARVG PRF1 PSTPIP1 PTPN7 PTPRC PYHIN1 RHOH RIPOR2
SASH3 SCML4 SH2D1A SIRPG SIT1 SLA SLAMF1 SLAMF6 SLAMF7 SNX20 SPN TAGAP TASL THEMIS TIGIT TLR7 TNFSF14 TNFSF8 TRAF3IP3 TRAT1 TRBC1 TRDC UBASH3A ZC3H12D ZNF683
ZNF831
